Organism: Homo sapiens
Source: ChEA3 tissue library, cervix
Content: genes co-expressed with the factor in samples of this tissue

Co-expressed genes (299):
BMS1P22, DUXAP9, TTN, RP11-1023L17.1, BMS1P1, LRIG2, L3HYPDH, LINC00680, TAOK1, LRRC37A17P, PTEN, SMG1P6, GUSBP2, TIMM23B, GUSBP1, INO80D, BCLAF3, CTD-2311M21.2, CCDC171, RP11-33B1.1, NBEA, YPEL4, LDHAL6B, SMG1P5, ULK4,
SLC22A25, SMG1P7, POLR1HASP, WRN, ALG10, GAN, CASP8AP2, SMG1P1, HNRNPA1P68, CTC-527H23.1, ANKRD36C, TMEM161B, SBF2, BMS1P4, RP11-726G1.1, PARGP1, TANGO6, ZNF19, RP3-472M2.2, RP11-226E21.4, RP11-453N18.1, GSTM2, MLYCD, LRRC37B, RP11-646I6.3,
SLC47A1, PHF20L1, CSPG4P12, ERCC6L2, AKAP13, LRP2BP, B4GALNT2, CCDC150P1, BMS1P2, RPL23AP55, RP11-159D12.5, UNC5C, ZNF780A, TAF1, NBPF11, ARHGAP42, EFCAB13, RP11-43F13.1, GPATCH2L, SARM1, FAM149B1, RP11-252A24.2, IGFL4, HSD17B2, CDC42BPA,
WDFY3, GTF2IP7, WHAMMP3, AP000925.2, PIGL, ANKRD20A3P, KIF27, ANKRD18A, OVOS2P, PDZK1, CECR7, SLC71A3P, ZNF529, TEX9, EDRF1, BP-21264C1.1, MCPH1, RNF103, HAPSTR1, ULK4P1, RPL23AP52, NCBP3, ZNF518A, ZC3H10, KLHL42,
LRRC37BP1, HERC1, RP11-317B17.4, ZBTB32, PTPRG, RP11-458D21.5, TK2, SPDYE5, RP11-504P24.3, TTBK2, OGN, THADA, SPECC1L, USP54, LRRC37A2, KRT18P57, ANKRD36, LRRC37A3, FDPSP3, ACOT11, CFAP44, BX004987.1, DMXL2, ZNF417, RP5-1021I20.4,
TMEM260, LCORL, ZNF75D, DST, NBPF1, MTHFD1P1, ZC3H12B, CIBAR1, RP11-124L9.2, BIRC6, SKINT1L, TAS2R31, SHPRH, ZFP41, FAM231D, TMEM231, OR7E100P, PUS7L, SNRPCP4, DDHD1, RP11-170L3.4, FBXW8, LCOR, STXBP5, GNB5,
ZNF611, AC097523.3, SIAH1, RBM5, RBM4B, GUSBP6, TULP4, RP11-9J18.1, RASGRP1, CLMN, FAR2P2, CTD-2026D20.3, HMBOX1, AGAP5, RP11-75A9.3, RP11-568K15.1, KRT18P61, NFAT5, APOL4, NOTCH2NLA, SPDYE1, SDHAP1, ZNF101P2, USP3, PEX1,
RP11-572F4.1, CROCCP3, RP11-124L9.6, RIC1, ZFPM2, GAPDHP42, NBPF12, HERC2P9, FGF13, DTWD1, DPY19L3, RP11-807E13.2, ADAT1, DMAC2L, HLA-L, TACR1, ZNF765, PHB1P12, BPHL, ZNF839, HNRNPA1P5, PAPLN, CCDC144BP, ANKRD36BP2, HNRNPA1P76,
ZNF519, PFN1P2, RP11-578F21.1, EFHC1, PTPRB, PARG, RP11-472I20.6, LRRC37A4P, TAS2R19, L3MBTL1, XKR5, PCDHA4, ZC3H6, RYR3, RPSAP16, BEAN1, SREK1, ANGEL2, RIF1, BPIFB9P, RPAIN, ADCY2, UBE2Q2P2, TAS2R30, SLC9A7,
IFT38, AC156455.2, SETMAR, EIF4ENIF1, HSPA12A, CAPS2, REV3L, UGGT2, GADL1, ATP10B, RP11-345P4.6, FAM86DP, NCOR1, UBE2L2, SMG1P2, ITFG2, CLASP2, SLC25A16, TLN2, FRY, ATM, TPCN2, KCNJ13, SPG11, MGA,
UTRN, RAB40A, ERVFRD-1, TAS2R18P, TNPO1P1, LOXL4, AP000347.2, ALMS1, ZNF564, TAB3, ESR2, AC092881.1, TTC23, EIF3FP1, WTIP, VPS13B, ZNF81, RBM22P4, DDX18P1, CEP192, RANBP17, CCPG1, DIS3L, GPR135, SMG1,
GARNL3, SMG1P3, FBXL22, DET1, SYNE3, RP11-392E22.9, AOPEP, RALGAPA1, ZNF471, CYP46A1, AGAP4, TAS2R50, IRF5P1, ERVK3-1, SNX18P3, CCDC180, METTL15, ZNF891, FTH1P24, USP34, MACF1, NUTM2B, LMLN, ULK4P2

Transcription factor: ZNF280D (zinc finger protein 280D)
